# cation channel complex

Organism: Caenorhabditis elegans
Source: Gene Ontology annotations
Aspect: cellular component
Evidence codes: IBA biological aspect of ancestor; IDA direct assay; IEA electronic annotation

An ion channel complex through which cations pass.

Genes annotated directly (7):
- unc-80 (Protein unc-80): part of, IDA PMID:17825559
- spe-41 (Transient receptor ion channel domain-containing protein): part of, IBA
- cng-1 (Cyclic nucleotide-binding domain-containing protein): part of, IEA
- trp-1 (Transient receptor ion channel domain-containing protein;Transient-receptor-potential-like protein): part of, IBA
- tax-4 (Cyclic nucleotide-gated channel): part of, IDA PMID:10064800; IEA
- tax-2 (Cyclic nucleotide-binding domain-containing protein): part of, IDA PMID:10064800
- trp-2 (Transient receptor ion channel domain-containing protein): part of, IBA

Further genes annotated to more specific terms (50):
- R53.4 (Putative ATP synthase subunit f, mitochondrial)
- R04F11.2 (ATP synthase F(0) complex subunit e, mitochondrial)
- ccb-2 (SH3 domain-containing protein)
- shw-3 (BTB domain-containing protein)
- egl-2 (Potassium voltage-gated channel protein eag)
- micu-3 (EF-hand domain-containing protein)
- kvs-4 (BTB domain-containing protein;putative voltage-gated potassium channel subunit kvs-4)
- egl-19 (Voltage-dependent L-type calcium channel subunit alpha)
- unc-36 (Voltage-dependent calcium channel unc-36)
- atp-2 (ATP synthase subunit beta, mitochondrial)
- kvs-1 (BTB domain-containing protein)
- tag-180 (VWFA domain-containing protein)
- shw-1 (BTB domain-containing protein)
- T26E3.7 (ATPase F1/V1/A1 complex alpha/beta subunit nucleotide-binding domain-containing protein)
- atp-4 (ATP synthase-coupling factor 6, mitochondrial)
- cng-2 (Cyclic nucleotide-binding domain-containing protein)
- hpo-18 (ATP synthase subunit epsilon, mitochondrial)
- shl-1 (BTB domain-containing protein)
- ccb-1 (Guanylate kinase/L-type calcium channel beta subunit domain-containing protein)
- kqt-1 (Potassium voltage-gated channel subfamily KQT member 5)
- cng-3 (Cyclic nucleotide-binding domain-containing protein)
- Y82E9BR.3 (ATP synthase c subunit)
- che-6 (Cyclic nucleotide-binding domain-containing protein)
- shk-1 (Potassium voltage-gated channel protein shk-1)
- orai-1 (Protein orai)
- atp-6
- F58F12.1 (ATP synthase subunit delta, mitochondrial)
- asg-1 (putative ATP synthase subunit g 1, mitochondrial)
- micu-1 (Calcium uptake protein 1 homolog, mitochondrial)
- kqt-2 (Ion transport domain-containing protein)
- asb-2 (ATP synthase F(0) complex subunit B2, mitochondrial)
- asb-1 (ATP synthase F(0) complex subunit B1, mitochondrial)
- ZC262.5 (Putative ATP synthase subunit epsilon, mitochondrial)
- emre-1 (Essential MCU regulator, mitochondrial)
- kvs-2 (BTB domain-containing protein)
- kqt-3 (Potassium voltage-gated channel subfamily KQT member 1)
- immt-2 (MICOS complex subunit MIC60-2)
- exp-2 (BTB domain-containing protein)
- R05D3.6 (Putative ATP synthase subunit epsilon, mitochondrial)
- asg-2 (putative ATP synthase subunit g 2, mitochondrial)
- mcu-1 (Calcium uniporter protein, mitochondrial)
- Y69A2AR.18 (F-ATPase gamma subunit)
- kvs-3 (BTB domain-containing protein)
- egl-36 (Potassium voltage-gated channel protein egl-36)
- unc-2 (Voltage-dependent calcium channel type A subunit alpha-1)
- atp-5 (ATP synthase subunit d, mitochondrial)
- kvs-5 (BTB domain-containing protein)
- immt-1 (MICOS complex subunit MIC60-1)
- mps-1 (MiRP K channel accessory Subunit)
- atp-1 (ATP synthase subunit alpha, mitochondrial)

Identifier: GO:0034703
Parent terms: is a monoatomic ion channel complex
Child terms with annotated genes: intracellular cyclic nucleotide activated cation channel complex (6); calcium channel complex (11); potassium channel complex (16); sodium channel complex (1); proton-transporting ATP synthase complex (20)
